# leukocyte proliferation

Organism: Mus musculus
Source: miEAA, miRPathDB GO Biological process mature

microRNAs (7):
- mmu-miR-148b-3p
- mmu-miR-3078-5p
- mmu-miR-509-5p
- mmu-miR-1960
- mmu-miR-148a-3p
- mmu-miR-378a-3p
- mmu-miR-152-3p
